N-(2-(Diethylamino)ethyl)-5-((5-fluoro-2-oxoindolin-3-ylidene)methyl)-2,4-dimethyl-1H-pyrrole-3-carboxamide
Homo sapiens, DSigDB

Evidence: kinase inhibitor profiling, Roche panel

Targets (5):
- CSF1R (colony stimulating factor 1 receptor): Ki 2.51189 nM
- FLT3 (fms related receptor tyrosine kinase 3): Ki 1.58489 nM
- KDR (kinase insert domain receptor): Ki 12.5893 nM
- PDGFRB (platelet derived growth factor receptor beta): Ki 1.0 nM
- RET (ret proto-oncogene): Ki 2.51189 nM
